# Celiac disease

Organism: Homo sapiens
Source: Enrichr library PheWeb 2019
Set type: genes mapped to variants associated with a trait
Resource: http://pheweb.sph.umich.edu/

Genes (90):
- ABHD16A (abhydrolase domain containing 16A, phospholipase)
- ADTRP (androgen dependent TFPI regulating protein)
- ANKMY2 (ankyrin repeat and MYND domain containing 2)
- APOM (apolipoprotein M)
- ATF6B (activating transcription factor 6 beta)
- ATP2C2 (ATPase secretory pathway Ca2+ transporting 2)
- ATP6V1G2 (ATPase H+ transporting V1 subunit G2)
- ATP6V1G2-DDX39B (ATP6V1G2-DDX39B readthrough (NMD candidate))
- BAG6 (BAG cochaperone 6)
- BLTP1 (bridge-like lipid transfer protein family member 1)
- BTNL2 (butyrophilin like 2)
- C2 (complement C2)
- C6orf15 (chromosome 6 open reading frame 15)
- CDCA7 (cell division cycle associated 7)
- CDSN (corneodesmosin)
- CFB (complement factor B)
- CLIC1 (CLIC family member 1)
- CSNK2B-LY6G5B-1181
- CSNK2B (casein kinase 2 beta)
- CYP21A2 (cytochrome P450 family 21 subfamily A member 2)
- DDAH2 (DDAH family member 2, ADMA-independent)
- DDR1 (discoidin domain receptor tyrosine kinase 1)
- DDX39B (DExD-box helicase 39B)
- DYDC1 (DPY30 domain containing 1)
- DYDC2 (DPY30 domain containing 2)
- EHMT2 (euchromatic histone lysine methyltransferase 2)
- ENSG00000244255
- ENSG00000250264
- EXOC8 (exocyst complex component 8)
- GTF2H4 (general transcription factor IIH subunit 4)
- HCG27 (HLA complex group 27)
- HLA-B (major histocompatibility complex, class I, B)
- HLA-DMB (major histocompatibility complex, class II, DM beta)
- HLA-DOB (major histocompatibility complex, class II, DO beta)
- HLA-DQA1 (major histocompatibility complex, class II, DQ alpha 1)
- HLA-DQA2 (major histocompatibility complex, class II, DQ alpha 2)
- HLA-DQB1 (major histocompatibility complex, class II, DQ beta 1)
- HLA-DQB2 (major histocompatibility complex, class II, DQ beta 2)
- HLA-DRA (major histocompatibility complex, class II, DR alpha)
- HLA-DRB1 (major histocompatibility complex, class II, DR beta 1)
- HLA-DRB5 (major histocompatibility complex, class II, DR beta 5)
- HLA-E (major histocompatibility complex, class I, E)
- HSPA1A (heat shock protein family A (Hsp70) member 1A)
- HSPA1B (heat shock protein family A (Hsp70) member 1B)
- HSPA1L (heat shock protein family A (Hsp70) member 1 like)
- IER3 (immediate early response 3)
- KSR2 (kinase suppressor of ras 2)
- LSM2 (LSM2 homolog, U6 small nuclear RNA and mRNA degradation associated)
- LY6G6C (lymphocyte antigen 6 family member G6C)
- LY6G6F (lymphocyte antigen 6 family member G6F)
- MAT1A (methionine adenosyltransferase 1A)
- MEGT1
- MICA (MHC class I polypeptide-related sequence A)
- MICB (MHC class I polypeptide-related sequence B)
- MPIG6B (megakaryocyte and platelet inhibitory receptor G6b)
- MSH5 (mutS homolog 5)
- MSH5-SAPCD1 (MSH5-SAPCD1 readthrough (NMD candidate))
- MUC21 (mucin 21, cell surface associated)
- MUC22 (mucin 22)
- MUCL3 (mucin like 3)
- NCR3 (natural cytotoxicity triggering receptor 3)
- NEU1 (neuraminidase 1)
- NOTCH4 (notch receptor 4)
- PPT2 (palmitoyl-protein thioesterase 2)
- PPT2-EGFL8 (PPT2-EGFL8 readthrough (NMD candidate))
- PRRC2A (proline rich coiled-coil 2A)
- PRRT1 (proline rich transmembrane protein 1)
- PSD3 (pleckstrin and Sec7 domain containing 3)
- PSMB8 (proteasome 20S subunit beta 8)
- PSMB9 (proteasome 20S subunit beta 9)
- PSORS1C1 (psoriasis susceptibility 1 candidate 1)
- REG3G (regenerating family member 3 gamma)
- RPL29 (ribosomal protein L29)
- RPP21 (ribonuclease P subunit p21)
- SFTA2 (surfactant associated 2)
- SLC44A4 (solute carrier family 44 member 4)
- SNHG32 (small nucleolar RNA host gene 32)
- TAP1 (transporter 1, ATP binding cassette subfamily B member)
- TAP2 (transporter 2, ATP binding cassette subfamily B member)
- TCF19 (transcription factor 19)
- TNF (tumor necrosis factor)
- TNXB (tenascin XB)
- TSBP1 (testis expressed basic protein 1)
- VARS1 (valyl-tRNA synthetase 1)
- VARS2 (valyl-tRNA synthetase 2, mitochondrial)
- VPS13B (vacuolar protein sorting 13 homolog B)
- VPS50 (VPS50 subunit of EARP/GARPII complex)
- VWA7 (von Willebrand factor A domain containing 7)
- WHR1 (winged helix repair factor 1)
- XXBAC-BPG32J3.20
